autosomal recessive intellectual developmental disorder 50
Caenorhabditis elegans, Alliance of Genome Resources disease annotations

An autosomal recessive intellectual developmental disorder that has material basis in homozygous mutation in the EDC3 gene on chromosome 15q24.

Identifier: DOID:0081213
Synonyms: EDC3-RELATED CONDITION; INTELLECTUAL DISABILITY, AUTOSOMAL RECESSIVE 50; Mental Retardation, Autosomal Recessive 50; MRT50
Parent terms: is a autosomal recessive intellectual developmental disorder
Evidence codes: IEA electronic annotation

Associated genes (1):
- edc-3 (DFDF domain-containing protein): implicated via orthology, IEA based on EDC3 (Hsa)
